microRNA set: PHLDA3
Species: Homo sapiens
Database: miEAA, miRTarBase mature

microRNAs (113):
hsa-miR-6790-3p, hsa-miR-122-5p, hsa-miR-1247-3p, hsa-miR-194-3p, hsa-miR-3663-5p, hsa-miR-4472, hsa-miR-6727-3p, hsa-miR-4641, hsa-miR-4722-3p, hsa-miR-1224-3p, hsa-miR-4638-5p, hsa-miR-378a-5p, hsa-miR-1227-3p, hsa-miR-6867-5p, hsa-miR-328-5p, hsa-miR-3934-5p, hsa-miR-19b-3p, hsa-miR-1915-3p, hsa-miR-1915-5p, hsa-miR-4723-5p, hsa-miR-3135b, hsa-miR-4512, hsa-miR-5698, hsa-miR-1304-3p, hsa-miR-6780b-5p,
hsa-miR-432-3p, hsa-miR-371a-5p, hsa-miR-504-3p, hsa-miR-5010-5p, hsa-miR-4695-3p, hsa-miR-3622b-3p, hsa-miR-6747-3p, hsa-miR-2276-3p, hsa-miR-6870-5p, hsa-miR-1296-3p, hsa-miR-874-3p, hsa-miR-6727-5p, hsa-miR-2861, hsa-miR-4725-3p, hsa-miR-1292-3p, hsa-miR-616-5p, hsa-miR-1275, hsa-miR-6840-3p, hsa-miR-6845-5p, hsa-miR-4279, hsa-miR-6887-5p, hsa-miR-7151-3p, hsa-miR-6875-3p, hsa-miR-371b-5p, hsa-miR-4659b-3p,
hsa-miR-372-5p, hsa-miR-6807-5p, hsa-miR-6131, hsa-miR-6134, hsa-miR-3652, hsa-miR-125a-3p, hsa-miR-648, hsa-miR-6741-3p, hsa-miR-6821-3p, hsa-miR-518a-5p, hsa-miR-6843-3p, hsa-miR-1307-3p, hsa-miR-6778-3p, hsa-miR-6764-5p, hsa-miR-143-5p, hsa-miR-7108-3p, hsa-miR-498-5p, hsa-miR-6795-5p, hsa-miR-19a-3p, hsa-miR-1281, hsa-miR-6848-3p, hsa-miR-383-3p, hsa-miR-4485-5p, hsa-miR-3650, hsa-miR-4525,
hsa-miR-4438, hsa-miR-4290, hsa-miR-6762-5p, hsa-miR-4726-3p, hsa-miR-4489, hsa-miR-4715-3p, hsa-miR-6885-5p, hsa-miR-764, hsa-miR-7109-5p, hsa-miR-5571-5p, hsa-miR-769-3p, hsa-miR-3116, hsa-miR-373-5p, hsa-miR-1976, hsa-miR-92a-2-5p, hsa-miR-3157-3p, hsa-miR-6499-3p, hsa-miR-4787-5p, hsa-miR-640, hsa-miR-527, hsa-miR-625-5p, hsa-miR-7111-5p, hsa-miR-4447, hsa-miR-4665-5p, hsa-miR-3622a-3p,
hsa-miR-5681a, hsa-miR-5693, hsa-miR-4430, hsa-miR-6765-3p, hsa-miR-4284, hsa-miR-4271, hsa-miR-24-3p, hsa-miR-361-3p, hsa-miR-595, hsa-miR-6890-3p, hsa-miR-7977, hsa-miR-3185, hsa-miR-4659a-3p
